# histone methyltransferase complex

Organism: Homo sapiens
Source: Harmonizome dataset COMPARTMENTS Curated Protein Localization Evidence Scores
Set type: cellular component
Association: protein-cellular component associations by integrating evidence from manual literature curation
Measurement: association by literature curation

A multimeric complex that is able to catalyze the addition of methyl groups to histone proteins. (Gene Ontology, GO_0035097)

Genes (61):
- BAGE3 (BAGE family member 3)
- KMT2E (lysine methyltransferase 2E (inactive))
- KMT2A (lysine methyltransferase 2A)
- KMT2B (lysine methyltransferase 2B)
- KDM6A (lysine demethylase 6A)
- SENP3 (SUMO specific peptidase 3)
- KAT8 (lysine acetyltransferase 8)
- RUVBL2 (RuvB like AAA ATPase 2)
- RUVBL1 (RuvB like AAA ATPase 1)
- PELP1 (proline, glutamate and leucine rich protein 1)
- RNF2 (ring finger protein 2)
- CHD8 (chromodomain helicase DNA binding protein 8)
- STK38 (serine/threonine kinase 38)
- SUZ12 (SUZ12 polycomb repressive complex 2 subunit)
- CXXC1 (CXXC finger protein 1)
- PRPF31 (pre-mRNA processing factor 31)
- ASH2L (ASH2 like, histone lysine methyltransferase complex subunit)
- HCFC1 (host cell factor C1)
- PPP1CA (protein phosphatase 1 catalytic subunit alpha)
- PPP1CC (protein phosphatase 1 catalytic subunit gamma)
- PPP1CB (protein phosphatase 1 catalytic subunit beta)
- MAX (MYC associated transcriptional regulator X)
- INO80C (INO80 complex subunit C)
- RBBP4 (RB binding protein 4, chromatin remodeling factor)
- RBBP5 (RB binding protein 5, histone lysine methyltransferase complex subunit)
- RBBP7 (RB binding protein 7, chromatin remodeling factor)
- E2F6 (E2F transcription factor 6)
- WDR82 (WD repeat domain 82)
- KANSL1 (KAT8 regulatory NSL complex subunit 1)
- EZH2 (enhancer of zeste 2 polycomb repressive complex 2 subunit)
- EZH1 (enhancer of zeste 1 polycomb repressive complex 2 subunit)
- WDR5 (WD repeat domain 5)
- OGT (O-linked N-acetylglucosamine (GlcNAc) transferase)
- AEBP2 (AE binding protein 2)
- TEX10 (testis expressed 10)
- HDAC2 (histone deacetylase 2)
- EED (embryonic ectoderm development)
- PHF20 (PHD finger protein 20)
- NCOA6 (nuclear receptor coactivator 6)
- BACC1 (BPTF associated chromatin complex component 1)
- MGA (MAX dimerization protein MGA)
- PAXIP1 (PAX interacting protein 1)
- MEN1 (menin 1)
- ACTB (actin beta)
- SETD1A (SET domain containing 1A, histone lysine methyltransferase)
- SETD1B (SET domain containing 1B, histone lysine methyltransferase)
- TAF9 (TATA-box binding protein associated factor 9)
- TAF1 (TATA-box binding protein associated factor 1)
- TAF4 (TATA-box binding protein associated factor 4)
- TAF6 (TATA-box binding protein associated factor 6)
- TAF7 (TATA-box binding protein associated factor 7)
- LAS1L (LAS1 like ribosome biogenesis factor)
- PAGR1 (PAXIP1 associated glutamate rich protein 1)
- DPY30 (dpy-30 histone methyltransferase complex regulatory subunit)
- MCRS1 (microspherule protein 1)
- JARID2 (jumonji and AT-rich interaction domain containing 2)
- HDAC9 (histone deacetylase 9)
- CBX5 (chromobox 5)
- MTF2 (metal response element binding transcription factor 2)
- ZNF335 (zinc finger protein 335)
- PHF19 (PHD finger protein 19)
